Organism: Homo sapiens
Source: Harmonizome dataset GeneSigDB Published Gene Signatures
Set type: PubMedID
Association: gene-PubMedID associations by PubMedID of publication reporting gene signature
Measurement: association by data aggregation

Genes (159):
ABL2, ADAM19, ADARB1, AGTR2, AHSP, AIG1, ALG13, APP, ARHGAP19, BANK1, BHLHE40, BHLHE41, BOP1, BTRC, C4BPA, C7, CBFA2T3, CBX4, CBX6, CCDC69, CCND2, CCR6, CCR7, CD19, CENPO,
CLASP2, CLEC4M, CLTB, CNDP2, CPLX2, CR2, CREBZF, CRLF3, CXCL2, CYFIP2, DAB2, DDOST, DHCR7, DMPK, DNASE1L3, DUT, DZIP1, EBP, EDDM3A, EEF1AKMT3, EEF1B2P3, EIF2B4, ELF3, EML3, ENTPD6,
EPB41L1, EPHA3, F5, FAM224A, FASTKD2, FNBP1, GAD2, GGA2, GIMAP6, GLIPR1, GLUL, GPR18, GPRC5A, GSE1, GYPA, HEATR6, HP, HSPA1A, HSPA1B, HSPA4, IFIT5, IGFBP7, IGHM, IKZF1, IL16,
IRAG2, IRF8, ITFG2, JUN, KIAA0586, KLF5, L1CAM, LAMA4, LAMP1, LGALS2, LHFPL6, LILRA4, LRRC8B, LYRM9, MAZ, MBNL1, MDM2, MEOX1, MGAT3, MS4A1, MSRB2, MTMR9, MYCBP2, MYO6, NARF,
NCOA1, NDRG1, NFASC, NPAS2, NUP50, OTC, P2RY13, P2RY14, PATJ, PAX5, PCP4, PDCD4, PNO1, POLR2C, PPME1, PPP1R16B, PRKCB, PRR4, PTEN, PTPRC, QSOX1, RABGAP1L, RASGRP2, RGS19, RGS5,
RIMS1, RPL27, RPN2, S100A11, S1PR1, SCNN1A, SEMA5A, SEPTIN6, SFTPA2, SFTPD, SHH, SI, SLC17A7, SLIT3, SPAG1, SPINT2, SRRM1, STAP1, SYNGR1, TBC1D8, TCL1A, TGFB2, TNFSF13, TRAF3, TRPM6,
UBC, VAV3, VCAM1, VEGFA, ZBTB1, ZBTB7A, ZFR2, ZNF609, ZNF814

Set: 16289389-TableS1
Study: PMID:16289389
Link: http://genesigdb.org/genesigdb/signaturedetail.jsp?signatureId=16289389-TableS1
